GO term: mitotic cleavage furrow formation
Species: Bos taurus
Database: Gene Ontology annotations
Description: Any cleavage furrow formation that is involved in mitotic cell cycle.
Identifier: GO:1903673
Parent terms: is a cleavage furrow formation; is a mitotic cytokinetic process
Aspect: biological process
Evidence codes: IEA electronic annotation; ISS sequence or structural similarity

Genes annotated directly (2):
- PLK1 (polo like kinase 1): involved in, ISS; IEA
- RHOA (ras homolog family member A): involved in, ISS; IEA
